regulation of mitochondrial translation
Homo sapiens, miEAA, miRPathDB GO Biological process mature

microRNAs (2):
hsa-miR-4278, hsa-miR-16-5p
